# bacterial pneumonia

Organism: Homo sapiens
Source: Rat Genome Database disease ontology annotations
Evidence codes: IAGP association of genotype and phenotype; IDA direct assay; IEP expression pattern; ISO sequence orthology

A pneumonia involving inflammation of the lungs caused by bacteria.

Genes annotated directly (83):
- CSF3 (colony stimulating factor 3): disease progression, IEP PMID:21373266 | treatment, IDA PMID:12352049
- IL17A (interleukin 17A): ISO PMID:18802100 | severity, ISO PMID:25398094
- TNFRSF1B (TNF receptor superfamily member 1B): ISO PMID:19842848
- CCL19 (C-C motif chemokine ligand 19): ISO PMID:20176793
- IRF1 (interferon regulatory factor 1): ISO PMID:11854220
- CYP2J2 (cytochrome P450 family 2 subfamily J member 2): ISO PMID:14766666
- CXCL9 (C-X-C motif chemokine ligand 9): ISO PMID:15618188
- DEFB4A (defensin beta 4A): IEP PMID:10213993
- C5 (complement C5): ISO PMID:17975174
- CXCL6 (C-X-C motif chemokine ligand 6): ISO PMID:19846873
- PTEN (phosphatase and tensin homolog): ameliorates, ISO PMID:21527775
- FOXP3 (forkhead box P3): severity, ISO PMID:25398094
- MBL2 (mannose binding lectin 2): IAGP PMID:18641104
- CD80 (CD80 molecule): ISO PMID:20949109
- TGFB1 (transforming growth factor beta 1): severity, ISO PMID:25398094
- GP1BA (glycoprotein Ib platelet subunit alpha): exacerbates, ISO PMID:27845343
- CCR2 (C-C motif chemokine receptor 2): ISO PMID:20042590
- NOD1 (nucleotide binding oligomerization domain containing 1): ISO PMID:19360122
- IFNAR1 (interferon alpha and beta receptor subunit 1): ISO PMID:19487810 | severity, ISO PMID:19487810
- PDPN (podoplanin): ISO PMID:7864138
- ITGB3 (integrin subunit beta 3): ISO PMID:15114484
- CXCL11 (C-X-C motif chemokine ligand 11): ISO PMID:15618188
- CXCL5 (C-X-C motif chemokine ligand 5): ISO PMID:19846873
- MAPK8 (mitogen-activated protein kinase 8): severity, ISO PMID:22514650
- F2 (coagulation factor II, thrombin): ISO PMID:21897338
- LBP (lipopolysaccharide binding protein): severity, IAGP PMID:24120359
- IL10 (interleukin 10): severity, ISO PMID:25398094
- SFTPB (surfactant protein B): IEP PMID:15271694; ISO PMID:12169586
- ACE2 (angiotensin converting enzyme 2): ISO PMID:31645418
- GRK2 (G protein-coupled receptor kinase 2): IEP PMID:24465168
- TLR6 (toll like receptor 6): ISO PMID:19844782
- IL1RN (interleukin 1 receptor antagonist): ISO PMID:18322242; ISO PMID:18596024
- IL6 (interleukin 6): severity, ISO PMID:25398094
- TLR4 (toll like receptor 4): ISO PMID:16210672; ISO PMID:20650991
- MMP9 (matrix metallopeptidase 9): IEP PMID:19535150; ISO PMID:17202364
- CD14 (CD14 molecule): ISO PMID:16210672
- IFNG (interferon gamma): severity, ISO PMID:25398094
- ICAM1 (intercellular adhesion molecule 1): ISO PMID:19846873
- PGF (placental growth factor): ISO PMID:16702604
- CHUK (component of inhibitor of nuclear factor kappa B kinase complex): ISO PMID:18643924
- C3AR1 (complement C3a receptor 1): ISO PMID:16461429
- C3 (complement C3): ISO PMID:16014897
- IL17F (interleukin 17F): treatment, ISO PMID:31614857
- RIPK3 (receptor interacting serine/threonine kinase 3): ameliorates, ISO PMID:28387756
- ZC3H12A (zinc finger CCCH-type containing 12A): ISO PMID:29695841
- IL22 (interleukin 22): ISO PMID:21178015
- IL15 (interleukin 15): ISO PMID:17911627
- FCGR2A (Fc gamma receptor IIa): ISO PMID:17975174
- TREM1 (triggering receptor expressed on myeloid cells 1): ameliorates, ISO PMID:16960786 | severity, IEP PMID:22996209; IEP PMID:24465168
- IRAK3 (interleukin 1 receptor associated kinase 3): ISO PMID:20439918; ISO PMID:28120642
- CCR7 (C-C motif chemokine receptor 7): ISO PMID:20176793
- NOD2 (nucleotide binding oligomerization domain containing 2): ISO PMID:19360122
- SFTPD (surfactant protein D): IEP PMID:15271694; ISO PMID:12169586
- CAT (catalase): ISO PMID:19842849
- IL33R (interleukin 33 receptor): ISO PMID:20959556 | treatment, ISO PMID:29508184
- CXCL2 (C-X-C motif chemokine ligand 2): ISO PMID:11052817; ISO PMID:21723409 | severity, ISO PMID:19239431
- SFTPA1 (surfactant protein A1): ISO PMID:12169586
- IL1B (interleukin 1 beta): ISO PMID:18596024 | severity, ISO PMID:25398094 | treatment, IDA PMID:7546648
- CXCR3 (C-X-C motif chemokine receptor 3): ISO PMID:15618188
- PECAM1 (platelet and endothelial cell adhesion molecule 1): ISO PMID:12524254
- AGER (advanced glycosylation end-product specific receptor): severity, ISO PMID:21629785
- SFTPC (surfactant protein C): ISO PMID:12169586; ISO PMID:18566429
- CXCL10 (C-X-C motif chemokine ligand 10): ISO PMID:15618188 | severity, ISO PMID:16299319
- MC1R (melanocortin 1 receptor): ISO PMID:18304533
- RORC (RAR related orphan receptor C): severity, ISO PMID:25398094
- CCL2 (C-C motif chemokine ligand 2): ISO PMID:20042590
- IRF3 (interferon regulatory factor 3): ISO PMID:20720199
- CXCL3 (C-X-C motif chemokine ligand 3): ISO PMID:11052817
- TLR5 (toll like receptor 5): ISO PMID:19801452
- IL18 (interleukin 18): ISO PMID:17664259
- TNF (tumor necrosis factor): disease progression, IEP PMID:10650487 | severity, ISO PMID:12958055 | treatment, IDA PMID:7546648; ISO PMID:9310939
- CD40 (CD40 molecule): ISO PMID:20102413
- SERPINE1 (serpin family E member 1): severity, ISO PMID:17032919
- ABCC1 (ATP binding cassette subfamily C member 1 (ABCC1 blood group)): ISO PMID:11238654
- TLR2 (toll like receptor 2): ISO PMID:18768871; ISO PMID:19844782
- LEP (leptin): ISO PMID:11937559
- TLR9 (toll like receptor 9): ISO PMID:20360853
- CXCL1 (C-X-C motif chemokine ligand 1): ISO PMID:11052817; ISO PMID:21723409
- CCL4 (C-C motif chemokine ligand 4): ISO PMID:20483921
- TNFRSF1A (TNF receptor superfamily member 1A): ISO PMID:19842848
- STAT3 (signal transducer and activator of transcription 3): ISO PMID:18192501
- CSF3R (colony stimulating factor 3 receptor): disease progression, ISO PMID:17185469
- MPO (myeloperoxidase): IEP PMID:11269653

Further genes annotated to more specific terms (82):
- IFNGR2 (interferon gamma receptor 2)
- LCN2 (lipocalin 2)
- IL33 (interleukin 33)
- HP (haptoglobin)
- SPIB (Spi-B transcription factor)
- PIK3CD (phosphatidylinositol-4,5-bisphosphate 3-kinase catalytic subunit delta)
- TCF7 (transcription factor 7)
- IDO1 (indoleamine 2,3-dioxygenase 1)
- NCR1 (natural cytotoxicity triggering receptor 1)
- EDN1 (endothelin 1)
- MS4A1 (membrane spanning 4-domains A1)
- COL6A1 (collagen type VI alpha 1 chain)
- IDO2 (indoleamine 2,3-dioxygenase 2)
- CCL5 (C-C motif chemokine ligand 5)
- CHI3L1 (chitinase 3 like 1)
- CLEC4M (C-type lectin domain family 4 member M)
- KLRF1 (killer cell lectin like receptor F1)
- ATM (ATM serine/threonine kinase)
- PRPS1 (phosphoribosyl pyrophosphate synthetase 1)
- IL22RA2 (interleukin 22 receptor subunit alpha 2)
- IL1A (interleukin 1 alpha)
- COL3A1 (collagen type III alpha 1 chain)
- CCL8 (C-C motif chemokine ligand 8)
- LZTR1 (leucine zipper like post translational regulator 1)
- PLAC8 (placenta associated 8)
- AKT1 (AKT serine/threonine kinase 1)
- ADA (adenosine deaminase)
- MAPK1 (mitogen-activated protein kinase 1)
- CRP (C-reactive protein)
- IL17C (interleukin 17C)
- CHAT (choline O-acetyltransferase)
- ATP1B2 (ATPase Na+/K+ transporting subunit beta 2)
- CD274 (CD274 molecule)
- SLC35A2 (solute carrier family 35 member A2)
- IL15RA (interleukin 15 receptor subunit alpha)
- CHIT1 (chitinase 1)
- IL23A (interleukin 23 subunit alpha)
- UPF3B (UPF3B regulator of nonsense mediated mRNA decay)
- FN1 (fibronectin 1)
- CRHR2 (corticotropin releasing hormone receptor 2)
- SIRT1 (sirtuin 1)
- MASP2 (MBL associated serine protease 2)
- LAMP1 (lysosome associated membrane protein 1)
- EIF2S3 (eukaryotic translation initiation factor 2 subunit gamma)
- FGD1 (FYVE, RhoGEF and PH domain containing 1)
- PMP22 (peripheral myelin protein 22)
- IL13 (interleukin 13)
- CLEC5A (C-type lectin domain containing 5A)
- FLT1 (fms related receptor tyrosine kinase 1)
- GALC (galactosylceramidase)
- IFNGR1 (interferon gamma receptor 1)
- NOS2 (nitric oxide synthase 2)
- CRHR1 (corticotropin releasing hormone receptor 1)
- HMOX1 (heme oxygenase 1)
- PIK3CG (phosphatidylinositol-4,5-bisphosphate 3-kinase catalytic subunit gamma)
- HTRA3 (HtrA serine peptidase 3)
- ACE (angiotensin I converting enzyme)
- STING1 (stimulator of interferon response cGAMP interactor 1)
- CCR5 (C-C motif chemokine receptor 5)
- PTPN11 (protein tyrosine phosphatase non-receptor type 11)
- AICDA (activation induced cytidine deaminase)
- HDC (histidine decarboxylase)
- CD86 (CD86 molecule)
- TNFRSF13C (TNF receptor superfamily member 13C)
- CXCL8 (C-X-C motif chemokine ligand 8)
- LEPR (leptin receptor)
- ITGB2 (integrin subunit beta 2)
- CFTR (CF transmembrane conductance regulator)
- FCER2 (Fc epsilon receptor II)
- CX3CL1 (C-X3-C motif chemokine ligand 1)
- PRKN (parkin RBR E3 ubiquitin protein ligase)
- DNASE1L3 (deoxyribonuclease 1L3)
- INHBA (inhibin subunit beta A)
- MARCO (macrophage receptor with collagenous structure)
- COL6A2 (collagen type VI alpha 2 chain)
- CXCR2 (C-X-C motif chemokine receptor 2)
- PLD4 (phospholipase D family member 4)
- MAPK3 (mitogen-activated protein kinase 3)
- PDCD1 (programmed cell death 1)
- BTK (Bruton tyrosine kinase)
- TCL1A (TCL1 family AKT coactivator A)
- ALOX5 (arachidonate 5-lipoxygenase)

Identifier: DOID:874
Synonyms: bacterial pneumonias; gram-negative pneumonia; pneumonia due to other gram-negative bacteria
Parent terms: is a pneumonia; is a Bacterial Lung Diseases
Child terms with annotated genes: Chlamydia pneumonia (6); Streptococcus pneumonia (16); aspiration pneumonia (15); Legionnaires' disease (16); Klebsiella pneumonia (9); Mycoplasma pneumoniae pneumonia (33); Staphylococcal Pneumonia (15); Pneumococcal Pneumonia (36)
